# snRNA import into nucleus

Organism: Homo sapiens
Source: Gene Ontology annotations
Aspect: biological process
Evidence codes: IEA electronic annotation; IMP mutant phenotype

The directed movement of snRNA, small nuclear ribonucleic acid into the nucleus.

Genes annotated directly (2):
- SNUPN (snurportin 1): involved in, IEA
- RAN (RAN, member RAS oncogene family): involved in, IMP PMID:8636225

Identifier: GO:0061015
Parent terms: is a RNA import into nucleus; is a snRNA transport
